GO term: glycerate 2-kinase activity
Species: Escherichia coli K-12
Database: Gene Ontology annotations
Description: Catalysis of the reaction: D-glycerate + ATP = 2-phospho-D-glycerate + ADP.
Identifier: GO:0043798
Synonyms: D-glycerate 2-kinase activity
Parent terms: is a kinase activity; is a phosphotransferase activity, alcohol group as acceptor
Aspect: molecular function
Evidence codes: EXP inferred from experiment; IBA biological aspect of ancestor; IDA direct assay; IEA electronic annotation

Genes annotated directly (2):
- garK (glycerate 2-kinase 1): enables, EXP PMID:25823014; IDA PMID:9772162; IEA; IBA
- glxK (glycerate 2-kinase 2): enables, IDA PMID:18675808; EXP PMID:25823014; IBA; IEA
